# BIOCARTA_HSP27_PATHWAY

Organism: Homo sapiens
Source: MSigDB C2, Enrichment Map gene sets

Genes (12):
- CASP9 (caspase 9)
- MAPKAPK2 (MAPK activated protein kinase 2)
- HSPB1 (heat shock protein family B (small) member 1)
- APAF1 (apoptotic peptidase activating factor 1)
- ACTA1 (actin alpha 1, skeletal muscle)
- MAPKAPK3 (MAPK activated protein kinase 3)
- CASP3 (caspase 3)
- TNF (tumor necrosis factor)
- FASLG (Fas ligand)
- IL1A (interleukin 1 alpha)
- BCL2 (BCL2 apoptosis regulator)
- HSPB2 (heat shock protein family B (small) member 2)
